Disease: pontocerebellar hypoplasia type 2D
Species: Homo sapiens
Database: GenCC gene-disease validity submissions
Identifier: MONDO:0013438

Genes (1):
- SEPSECS (Sep (O-phosphoserine) tRNA:Sec (selenocysteine) tRNA synthase): moderate (autosomal recessive, Ambry Genetics); strong (autosomal recessive, Labcorp Genetics (formerly Invitae)) PMID:20920667 PMID:25558065; strong (autosomal recessive, PanelApp Australia) PMID:20920667 PMID:25044680; definitive (autosomal recessive, G2P) PMID:26805434 PMID:26888482; 2 more
